# PPP2CA

Organism: Homo sapiens
Source: Enrichr library BioPlex 2017
Set type: proteins that physically interact with the named protein or belong to its complex
Resource: http://bioplex.hms.harvard.edu/

Genes (30):
SERTAD4, TRAF3IP3, ZNF517, ZFC3H1, WDR86, PPP2R2C, ZNF550, KLHDC8A, EEF1A1, SGO2, LRRC56, COP1, PPME1, LCMT1, PRR14, ZNF785, TINAG, NCAPD3, CDCA4, ZNF331, FOXD4, PTPDC1, TAFA3, PPP2R2D, FOXS1,
WNT7A, PPP2R3A, ZNF114, ZNF764, TBCCD1
